GO term: visual behavior
Species: Xenopus laevis
Database: Gene Ontology annotations
Description: The behavior of an organism in response to a visual stimulus.
Identifier: GO:0007632
Synonyms: behavioral response to visual stimulus; behavioural response to visual stimulus; visual behaviour
Parent terms: is a behavior; is a response to light stimulus
Child terms with annotated genes: visual learning (2)
Aspect: biological process
Evidence codes: EXP inferred from experiment; IMP mutant phenotype

Genes annotated directly (1):
- gja8.L (gap junction protein alpha 8 L homeolog): acts upstream of or within positive effect, EXP PMID:31872467; IMP PMID:31872467

Further genes annotated to more specific terms (2):
app.L, foxb1.S
